# SREBP signaling pathway (GO:0032933)

Organism: Mus musculus
Source: miEAA, GO Annotations indirect mature

microRNAs (36):
mmu-let-7b-5p, mmu-miR-1187, mmu-miR-124-3p, mmu-miR-15a-5p, mmu-miR-15b-5p, mmu-miR-16-5p, mmu-miR-1894-3p, mmu-miR-1907, mmu-miR-195a-5p, mmu-miR-1970, mmu-miR-19b-3p, mmu-miR-217-5p, mmu-miR-29a-3p, mmu-miR-29b-3p, mmu-miR-29c-3p, mmu-miR-30e-5p, mmu-miR-3102-3p, mmu-miR-322-5p, mmu-miR-329-3p, mmu-miR-362-3p, mmu-miR-377-3p, mmu-miR-466a-5p, mmu-miR-466d-5p, mmu-miR-466e-5p, mmu-miR-466f-3p,
mmu-miR-466i-5p, mmu-miR-466k, mmu-miR-466l-5p, mmu-miR-466m-3p, mmu-miR-466o-3p, mmu-miR-466p-5p, mmu-miR-497a-5p, mmu-miR-503-5p, mmu-miR-599, mmu-miR-9-5p, mmu-miR-96-5p
